microRNA set: HERPUD1
Species: Homo sapiens
Database: miEAA, NPInter mature

microRNAs (116):
hsa-miR-141-3p, hsa-miR-577, hsa-miR-4319, hsa-miR-494-3p, hsa-miR-628-3p, hsa-miR-92a-1-5p, hsa-miR-382-3p, hsa-miR-5590-3p, hsa-miR-664a-3p, hsa-miR-548k, hsa-miR-301b-3p, hsa-miR-142-3p, hsa-miR-23a-3p, hsa-miR-892c-3p, hsa-miR-30e-3p, hsa-miR-130a-3p, hsa-miR-411-3p, hsa-miR-93-3p, hsa-miR-873-5p, hsa-miR-654-3p, hsa-miR-562, hsa-miR-508-3p, hsa-miR-4326, hsa-miR-454-3p, hsa-miR-548w,
hsa-miR-1283, hsa-miR-125a-3p, hsa-miR-624-3p, hsa-miR-509-3-5p, hsa-miR-335-3p, hsa-miR-3166, hsa-miR-524-3p, hsa-miR-25-3p, hsa-miR-196b-3p, hsa-miR-548b-3p, hsa-miR-601, hsa-miR-340-3p, hsa-miR-1248, hsa-miR-329-3p, hsa-miR-455-3p, hsa-miR-922, hsa-miR-548a-5p, hsa-miR-181d-5p, hsa-miR-32-3p, hsa-miR-199a-3p, hsa-miR-548h-5p, hsa-miR-616-3p, hsa-miR-15b-3p, hsa-miR-92b-3p, hsa-miR-30b-3p,
hsa-miR-603, hsa-miR-205-3p, hsa-miR-23c, hsa-miR-125b-5p, hsa-miR-520d-3p, hsa-miR-487b-3p, hsa-miR-181b-5p, hsa-miR-4280, hsa-miR-548d-3p, hsa-miR-30a-3p, hsa-miR-1324, hsa-miR-615-3p, hsa-miR-126-3p, hsa-miR-548c-3p, hsa-miR-875-3p, hsa-miR-4325, hsa-miR-617, hsa-miR-543, hsa-miR-2054, hsa-miR-1251-5p, hsa-miR-302a-3p, hsa-miR-1244, hsa-miR-181a-3p, hsa-miR-199b-3p, hsa-miR-3142,
hsa-miR-382-5p, hsa-miR-181c-3p, hsa-miR-551b-3p, hsa-miR-212-5p, hsa-miR-548j-5p, hsa-miR-362-5p, hsa-miR-548i, hsa-miR-363-5p, hsa-miR-1226-3p, hsa-miR-410-3p, hsa-miR-4676-3p, hsa-miR-214-3p, hsa-miR-3163, hsa-miR-129-5p, hsa-miR-559, hsa-miR-367-3p, hsa-miR-548a-3p, hsa-miR-568, hsa-miR-200a-5p, hsa-miR-452-3p, hsa-miR-3129-5p, hsa-miR-30d-3p, hsa-miR-421, hsa-miR-30c-1-3p, hsa-miR-670-3p,
hsa-miR-634, hsa-miR-513a-3p, hsa-miR-301a-3p, hsa-miR-196a-3p, hsa-miR-509-3p, hsa-miR-380-3p, hsa-miR-544a, hsa-miR-548n, hsa-miR-3143, hsa-miR-151a-3p, hsa-miR-3148, hsa-miR-761, hsa-miR-548l, hsa-miR-4262, hsa-miR-23b-3p, hsa-miR-621
